Gene list: CCDC137
Species: Homo sapiens
Database: Enrichr library BioPlex 2017
Set type: proteins that physically interact with the named protein or belong to its complex
Resource: http://bioplex.hms.harvard.edu/

Genes (18):
- CNBP (CCHC-type zinc finger nucleic acid binding protein)
- DGCR8 (DGCR8 microprocessor complex subunit)
- GPATCH4 (G-patch domain containing 4 (gene/pseudogene))
- H1-6 (H1.6 linker histone, cluster member)
- NOL12 (nucleolar protein 12)
- NOP53 (NOP53 ribosome biogenesis factor)
- NPM1 (nucleophosmin 1)
- RBM34 (RNA binding motif protein 34)
- RPL14 (ribosomal protein L14)
- RPL30 (ribosomal protein L30)
- RPL37A (ribosomal protein L37a)
- RPL8 (ribosomal protein L8)
- RPS14 (ribosomal protein S14)
- RRP8 (ribosomal RNA processing 8)
- SNRNP70 (small nuclear ribonucleoprotein U1 subunit 70)
- SYNCRIP (synaptotagmin binding cytoplasmic RNA interacting protein)
- WDR46 (WD repeat domain 46)
- ZNF2 (zinc finger protein 2)
